Disease: abetalipoproteinemia
Species: Homo sapiens
Database: Alliance of Genome Resources disease annotations
Description: A hypolipoproteinemia that is characterized by an inability to fully absorb dietary fats, cholesterol and fat-soluble vitamins, has material basis in an autosomal recessive disorder of lipid metabolism that has material basis in mutation in the microsomal triglyceride transfer protein that catalyzes the transport of lipids and is required in the secretion of BETA-LIPOPROTEINS.
Identifier: DOID:1386
Synonyms: ABETALIPOPROTEINAEMIA; ABL; Bassen Kornzweig disease; Bassen Kornzweig Syndrome; betalipoprotein deficiency disease; betalipoprotein deficiency diseases
Parent terms: is a autosomal recessive disease; is a hypolipoproteinemia; is a hypobetalipoproteinemia; is a acanthocytosis
Evidence codes: IAGP association of genotype and phenotype

Associated genes (1):
- MTTP (microsomal triglyceride transfer protein): implicated, IAGP PMID:8533758; IAGP PMID:14741197; IAGP PMID:10946006; 1 more
